Organism: Xenopus tropicalis
Source: Gene Ontology annotations
Aspect: biological process
Evidence codes: IBA biological aspect of ancestor; IEA electronic annotation; ISS sequence or structural similarity

Genes annotated directly (4):
- pabpc1l (poly(A) binding protein, cytoplasmic 1-like): acts upstream of or within, ISS
- chd7 (chromodomain helicase DNA binding protein 7): involved in, IBA
- lrp6 (LDL receptor related protein 6): acts upstream of or within, IEA
- brca1 (breast cancer 1): involved in, IBA

Further genes annotated to more specific terms (75):
- cdk2ap2 (cyclin-dependent kinase 2 associated protein 2)
- clk1 (CDC like kinase 1)
- clk2 (CDC like kinase 2)
- clk3 (CDC like kinase 3)
- ctdspl2 (CTD small phosphatase like 2)
- dlx1 (distal-less homeobox 1)
- dlx2 (distal-less homeobox 2)
- dlx3 (distal-less homeobox 3)
- dlx5 (distal-less homeobox 5)
- dvl2 (dishevelled segment polarity protein 2)
- foxb1 (forkhead box B1)
- foxd3 (forkhead box D3)
- fuz (fuzzy planar cell polarity protein)
- fzd6 (frizzled class receptor 6)
- fzd8 (frizzled class receptor 8)
- grhl2 (grainyhead like transcription factor 2)
- hes4 (hes family bHLH transcription factor 4)
- hes7 (hairy and enhancer of split 7, gene 1)
- hey1 (hes related family bHLH transcription factor with YRPW motif 1)
- hoxa11 (homeobox A11)
- hoxa3 (homeobox A3)
- hoxa4 (homeobox A4)
- hoxa9 (homeobox A9)
- hoxb3 (homeobox B3)
- hoxb4 (homeobox B4)
- hoxb9 (homeobox B9)
- hoxc11 (homeobox C11)
- hoxc3 (homeobox C3)
- hoxc5 (homeobox C5)
- hoxd11 (homeobox D11)
- hoxd3 (homeobox D3)
- hoxd4 (homeobox D4)
- hoxd9 (homeobox D9)
- id3 (inhibitor of DNA binding 3, HLH protein)
- irx1 (iroquois homeobox 1)
- irx2 (iroquois homeobox 2)
- irx3 (iroquois homeobox 3)
- kbtbd8 (kelch repeat and BTB (POZ) domain containing 8)
- mesp2 (mesoderm posterior bHLH transcription factor 2)
- mespa (mesoderm posterior homolog A)
- mespb (mesoderm posterior homolog B)
- nipbl (NIPBL, cohesin loading factor)
- nkd1 (naked cuticle homolog 1)
- nr6a1 (nuclear receptor subfamily 6 group A member 1)
- padi2 (peptidyl arginine deiminase 2)
- pax3 (paired box 3)
- pax7 (paired box 7)
- pbx1 (pre-B-cell leukemia homeobox 1)
- pdgfra (platelet derived growth factor receptor alpha)
- phactr4 (phosphatase and actin regulator 4)
- pnhd (pinhead)
- ppp2r3a (protein phosphatase 2 regulatory subunit B''alpha)
- rac1 (Rac family small GTPase 1)
- reep4 (receptor accessory protein 4)
- rfx2 (regulatory factor X2)
- skida1 (SKI/DACH domain containing 1)
- slc39a12 (solute carrier family 39 (zinc transporter), member 12)
- snai1 (snail family zinc finger 1)
- snai2 (snail family transcriptional repressor 2)
- sox10 (SRY-box 10)
- sox8 (SRY-box 8)
- sox9 (SRY-box 9)
- sulf1 (sulfatase 1)
- sulf2 (sulfatase 2)
- tbx18 (T-box 18)
- tbxt (T-box transcription factor T)
- tbxt.2 (T-box transcription factor T gene 2)
- ucma (upper zone of growth plate and cartilage matrix associated)
- vangl2 (VANGL planar cell polarity protein 2)
- vasp (vasodilator stimulated phosphoprotein)
- ventx2 (VENT homeobox 2 gene 1)
- zic2 (Zic family member 2)
- zic3 (Zic family member 3)
- zic4 (Zic family member 4)
- zic5 (Zic family member 5)

GO term: chordate embryonic development
The process whose specific outcome is the progression of the embryo over time, from zygote formation through a stage including a notochord and neural tube until birth or egg hatching.
Identifier: GO:0043009
Parent terms: is a embryo development ending in birth or egg hatching
Child terms with annotated genes: somitogenesis (11); neural plate development (5); neural crest formation (17); neural tube development (19); embryonic skeletal system development (27)
